Organism: Homo sapiens
Source: miEAA, miRTarBase mature

microRNAs (49):
hsa-miR-3937 hsa-miR-92b-3p hsa-miR-191-5p hsa-miR-3689c hsa-miR-7851-3p hsa-miR-26b-5p hsa-miR-6851-5p hsa-miR-367-3p hsa-miR-6134 hsa-miR-6086 hsa-miR-7847-3p hsa-miR-652-3p hsa-miR-149-3p hsa-miR-6775-5p hsa-miR-3192-5p hsa-miR-6779-5p hsa-miR-25-3p hsa-miR-1908-5p hsa-miR-30b-3p hsa-miR-6883-5p hsa-miR-744-5p hsa-miR-5090 hsa-miR-486-3p hsa-miR-3689b-3p hsa-miR-6880-5p
hsa-miR-7106-5p hsa-miR-6799-5p hsa-miR-663a hsa-miR-32-5p hsa-miR-3689a-3p hsa-miR-4660 hsa-miR-92a-3p hsa-miR-363-3p hsa-miR-6785-5p hsa-miR-4325 hsa-miR-7703 hsa-miR-500b-3p hsa-miR-6787-5p hsa-miR-3689d hsa-miR-6516-5p hsa-miR-455-3p hsa-miR-6780a-5p hsa-miR-3925-3p hsa-miR-508-5p hsa-miR-6789-3p hsa-miR-377-5p hsa-miR-1273h-5p hsa-miR-6736-3p hsa-miR-4728-5p

microRNA set: CYTH2
